Organism: Homo sapiens
Source: miEAA, GO Annotations indirect mature

microRNAs (117):
hsa-miR-548a-5p, hsa-miR-548av-3p, hsa-miR-4255, hsa-miR-4310, hsa-miR-548ar-5p, hsa-miR-498-5p, hsa-miR-548t-5p, hsa-miR-545-3p, hsa-miR-7-1-3p, hsa-miR-4465, hsa-miR-4428, hsa-miR-10b-5p, hsa-miR-548j-5p, hsa-miR-130b-3p, hsa-miR-181a-5p, hsa-miR-20b-5p, hsa-miR-548d-5p, hsa-miR-548au-5p, hsa-miR-93-5p, hsa-miR-15a-5p, hsa-miR-26a-5p, hsa-miR-32-5p, hsa-miR-1297, hsa-miR-548n, hsa-miR-519a-3p,
hsa-miR-92b-3p, hsa-miR-6888-5p, hsa-miR-183-5p, hsa-miR-127-5p, hsa-miR-451b, hsa-miR-548ab, hsa-miR-26b-5p, hsa-miR-106b-5p, hsa-miR-548as-5p, hsa-miR-548h-5p, hsa-miR-495-3p, hsa-miR-548am-5p, hsa-miR-146a-5p, hsa-miR-454-3p, hsa-miR-519d-5p, hsa-miR-526b-3p, hsa-miR-4726-3p, hsa-miR-124-3p, hsa-miR-24-3p, hsa-miR-548o-5p, hsa-miR-769-3p, hsa-miR-215-5p, hsa-miR-937-5p, hsa-miR-5699-5p, hsa-miR-30c-5p,
hsa-miR-1179, hsa-miR-193b-3p, hsa-miR-3189-5p, hsa-miR-6080, hsa-miR-539-5p, hsa-miR-20a-5p, hsa-miR-99b-3p, hsa-miR-4758-3p, hsa-miR-548az-5p, hsa-miR-548ap-5p, hsa-miR-559, hsa-miR-5702, hsa-miR-5688, hsa-miR-335-5p, hsa-let-7e-5p, hsa-miR-25-3p, hsa-miR-149-5p, hsa-miR-19a-3p, hsa-miR-16-5p, hsa-miR-548aq-5p, hsa-miR-7157-5p, hsa-miR-548w, hsa-miR-1301-3p, hsa-miR-30b-5p, hsa-miR-548y,
hsa-miR-548ad-5p, hsa-miR-548ay-5p, hsa-miR-212-3p, hsa-miR-3674, hsa-miR-4696, hsa-miR-6872-3p, hsa-miR-192-5p, hsa-miR-519c-3p, hsa-miR-548bb-5p, hsa-miR-548ae-5p, hsa-miR-548b-5p, hsa-miR-21-5p, hsa-miR-483-3p, hsa-miR-331-3p, hsa-miR-519b-3p, hsa-miR-4291, hsa-miR-548c-5p, hsa-miR-301b-3p, hsa-miR-615-3p, hsa-miR-3666, hsa-miR-181b-5p, hsa-miR-125a-3p, hsa-miR-92a-3p, hsa-miR-34a-5p, hsa-miR-548i,
hsa-miR-106a-5p, hsa-miR-7844-5p, hsa-miR-484, hsa-miR-17-5p, hsa-miR-186-5p, hsa-miR-519d-3p, hsa-miR-324-3p, hsa-miR-142-3p, hsa-miR-301a-3p, hsa-miR-4295, hsa-miR-548ak, hsa-miR-30e-3p, hsa-miR-622, hsa-miR-130a-3p, hsa-miR-7-2-3p, hsa-miR-19b-3p, hsa-miR-1-3p

microRNA set: negative regulation of centriole replication (GO:0046600)
